# PMC5564812-oncotarget-08-49851-s004.xlsx-GCM MAP4K4-Table S4 Significantly Enriched Gene Sets For ESCC Subtypes MAP4K4

Organism: Homo sapiens
Source: Enrichr library Rummagene kinases
Set type: gene sets mined from supplementary tables of open-access papers
Resource: https://rummagene.com/

Genes (405):
ABCE1, ABHD6, ABI2, ABLIM1, ACP1, ACTA1, ACTC1, ACTN2, ACTN3, ACTN4, ADD1, ADD2, AGPAT4, AHCYL1, AMOT, ANKFY1, ANKRD17, ANKS1B, AP3S1, APC2, APEX1, APPBP2, ARL8B, ARNT2, ARPC1A,
ARPC4, ATRN, BLTP1, BMPR2, BTRC, BUB3, BYSL, C1QBP, CAD, CALD1, CALM1, CANX, CAPZA1, CAPZB, CCDC92, CCNA2, CCT2, CCT3, CCT4, CCT5, CCT7, CD2AP, CDC20, CDC50A, CDK2,
CDK4, CEP350, CHST10, CLASP2, CLCN3, CLDND1, CNBP, CNN2, COPS5, COTL1, COX5A, CRKL, CSTF2, CTPS1, CUL1, CXCR4, CYC1, CYFIP1, DCUN1D4, DDHD2, DDX17, DDX18, DDX21, DEK, DHX15,
DLG1, DMD, DNAJB14, DST, DTNA, DUSP2, DUT, DYNC1H1, DYNC1I2, DYNC1LI2, DZIP3, EEF1B2, EGFR, EIF1AX, EIF1AY, EIF2S1, EIF2S2, EIF4A1, EIF4E, EIF4ENIF1, EIF4G2, EPB41L2, EPRS1, ERBIN, ERH,
ETF1, EXOSC5, EXOSC7, FADS1, FAM120A, FASTKD4, FBL, FBXO21, FBXW11, FLII, FLNA, FMNL2, FRYL, FXYD5, GAB2, GAB4, GABARAPL2, GAS2, GC, GLO1, GLTP, GNL3, GOLGA7, GORASP1, GOT2,
GPM6B, GPR107, GPRC5B, GRWD1, GSPT1, H2AZ1, HDAC2, HDDC2, HDGF, HERC2, HIPK1, HIPK2, HK2, HMBOX1, HPCA, HPRT1, HSP90AB1, HSP90AB3P, HSPD1, HSPE1, IARS1, IFRD1, IL6ST, ILF2, IMP4,
IMPDH2, IPO4, IPO7, IQGAP1, IQGAP2, KARS1, KIDINS220, KIF1B, KLHL27, KPNB1, KPTN, LANCL1, LAS1L, LDHA, LIMA1, LRP4, LRPPRC, LSM2, LSM7, LSP1, MACF1, MAD2L1, MAP1S, MAP3K6, MAP4K4,
MAPK8IP3, MARCKS, MARF1, MCM2, MCM4, MCM5, MCM6, MCM7, MEFV, MPHOSPH10, MRPL23, MRPL9, MRPS18B, MTMR2, MTMR4, MTSS1, MTUS1, MYBBP1A, MYH10, MYH9, MYO10, MYO1A, MYO1C, MYO3A, MYO6,
MYO9A, MYO9B, NAA11, NAP1L1, NAPG, NCALD, NCBP1, NCBP2, NCBP2L, NDUFAB1, NGRN, NIP7, NME1, NOC4L, NOLC1, NPM1, NPTN, NRAP, OAZ2, ODC1, PA2G4, PABPC1, PABPC3, PABPC4, PACS2,
PALLD, PCBP1, PCNA, PDE4DIP, PDLIM5, PDZD2, PES1, PGK1, PHB1, PHB2, PHF10, PITPNC1, PLEKHB1, PLK1, PLK4, PLS1, POGZ, POLD2, POLE3, POMT2, PPAN, PPAN-P2RY11, PPIA, PPIG, PPM1G,
PPRC1, PRDX3, PRDX4, PREPL, PRMT3, PRPF31, PRPS2, PSAT1, PSMA1, PSMA2, PSMA4, PSMA6, PSMA7, PSMB2, PSMB3, PSMC6, PSMD1, PSMD14, PSMD3, PSMD7, PSMD8, PTGES3, PTK2, PTPRD, PUS1,
PWP1, RAB22A, RABEPK, RACK1, RAD23B, RAN, RANBP1, RASSF3, RCL1, RDX, RFC4, RNF13, RNF141, RNPS1, RPL14, RPL18, RPL22, RPL6, RPLP0, RPLP0P6, RPS10, RPS2, RPS3, RPS5, RPS6,
RRM1, RSL1D1, RTN4, RUVBL2, SAP30L, SCAMP5, SCIN, SERBP1, SET, SETSIP, SF3A1, SF3B3, SH2B1, SH3GLB1, SHROOM2, SIRT2, SLC19A1, SLC25A3, SLC29A2, SMARCC1, SMTN, SNRPA, SNRPA1, SNRPB2, SNRPD1,
SNRPD2, SNRPD3, SNRPG, SNRPGP15, SNX27, SORBS1, SORD, SPAG9, SPTA1, SPTAN1, SPTB, SPTBN1, SPTBN2, SPTBN4, SRM, SRPK1, SSB, SSBP1, SSH1, STARD7, STX12, SUPV3L1, SVIL, SYNCRIP, SYNE1,
SYNPO, TANC2, TARDBP, TBC1D10B, TCOF1, TCP1, TFB2M, TFDP1, TFDP3, TJAP1, TMEM97, TMOD2, TNIK, TNKS, TNNI3, TNNT2, TNS2, TOMM70, TRIM28, TRIM37, TSC1, TSNAX, TSPYL4, TUFM, TXNL4A,
TYMS, U2AF1, UBA2, UBE2E1, UBE2H, UBE2L3, UBE2L5, UBL3, ULK2, UNG, USP1, USP46, UXT, VBP1, VCL, VDAC1, VDAC3, VPS52, WBP2, WDR43, WDR74, WSB1, WSB2, XPO1, XPOT,
XRCC6, YWHAE, YWHAQ, ZFAND3, ZNF710

Study: PMC5564812
